Organism: Mus musculus
Source: Enrichr library MGI Mammalian Phenotype Level 4 2024
Set type: genes associated with a phenotype
Resource: http://www.informatics.jax.org/

Genes (10):
Agxt Alms1 Aprt Cltrn Spp1 Slc3a1 Slc7a9 Xdh Umod Uox

Gene list: Crystalluria MP:0009645
